GO term: response to butyrate
Species: Homo sapiens
Database: Gene Ontology annotations
Description: Any process that results in a change in state or activity of a cell or an organism (in terms of movement, secretion, enzyme production, gene expression, etc.) as a result of a butyrate stimulus.
Identifier: GO:1903544
Parent terms: is a response to fatty acid
Child terms with annotated genes: cellular response to butyrate (2)
Aspect: biological process
Evidence codes: IEA electronic annotation

Genes annotated directly (1):
- PIK3CA (phosphatidylinositol-4,5-bisphosphate 3-kinase catalytic subunit alpha): involved in, IEA

Further genes annotated to more specific terms (2):
CLDN1 CAMP
